Gene list: 500 genes down-regulated by SARS-CoV-2 (2 MOI) in human A549 cells transduced with ACE2 vector from GSE147507
Species: Homo sapiens
Database: Enrichr library COVID-19 Related Gene Sets 2021
Study: GSE147507
Set type: gene sets from coronavirus studies: infection signatures, host interactors and screen hits
Resource: https://maayanlab.cloud/covid19/

Genes (492):
ABCG2, ABHD12, ACAA2, ACADSB, ACO2, ACTN4, ADAM10, ADAM12, ADAM15, ADAM9, ADI1, AGA, AGR2, AHCY, AKR1A1, AKR1B1, AKR1B10, AKR1C3, ALCAM, ALDH1A1, ALDH1B1, ALDH3A1, ALDH3A2, ALDH3B1, ALDH4A1,
ALDH7A1, ALG3, ALG8, AMBP, ANAPC11, ANAPC5, ANP32A, ANTXR1, ANXA1, ANXA11, ANXA2, ANXA6, AP1M2, AP2M1, APLP2, APMAP, APOH, APRT, ASAH1, ASPH, ATIC, ATP1A1, ATP6AP1, ATP6AP2, ATP6V0E1,
ATP6V0E2, ATRAID, AURKAIP1, BANF1, BCAP31, BCAT1, BECN1, BPNT1, BSG, C5, CALM1, CALR, CALU, CANX, CAP2, CAPN1, CAPN5, CAPNS1, CAPZB, CAT, CCT7, CD24, CD44, CD99L2, CDC123,
CDH17, CETN2, CHID1, CISD3, CKB, CKS1B, CLU, CMAS, CNN3, CNPY2, CNTN1, COA3, COL18A1, COL4A2, COMMD4, COPS6, CORO1B, COX14, COX15, COX6A1, COX6B1, COX7A2L, COX8A, COXFA4, CPA4,
CPLX2, CREG1, CRIP1, CRIP2, CRYZ, CTSD, CYB5B, CYBA, CYP4F11, CYP4F3, DAG1, DARS2, DCDC2, DCTPP1, DDOST, DHCR24, DHRS4, DNASE2, DNM2, DPY30, DPYSL5, DSC3, DSG2, EBNA1BP2, EBP,
ECH1, EEF1A1, EFTUD2, EIF3K, EIF4EBP1, EIF6, EMC1, EMC10, EMC4, EML1, ENO1, EPDR1, EPHX1, ERLIN2, ERMP1, ETFB, EXOC4, EXOSC5, F2RL2, F5, FABP5, FADS2, FAHD1, FAM217B, FARSA,
FASN, FASTK, FDFT1, FDPS, FECH, FH, FKBP1A, FKBP8, FLNA, FLRT2, FSCN1, FTL, G6PC3, G6PD, GALM, GALNT1, GANAB, GATM, GBA1, GCLC, GGCT, GHITM, GIPC1, GIT1, GLB1,
GLG1, GOLM1, GOT1, GPAA1, GPC1, GPD1L, GPS1, GPX1, GPX2, GRHPR, GSR, GSTP1, GSTZ1, GTF3C6, HADH, HADHB, HEATR5A, HLTF, HNRNPAB, HS2ST1, HSD17B4, HSPBP1, HSPG2, HYOU1, IDH1,
IGFBP6, IGFBP7, IGFBPL1, INHBB, INSL4, IQGAP2, ITM2C, JUP, KITLG, KLHDC3, KLHL4, KRT4, LAMP1, LAMTOR2, LANCL2, LAPTM4B, LAS1L, LDHB, LGALS1, LLGL2, LMAN2, LMAN2L, LRPAP1, LSM4, MAGED2,
MANSC1, MAPRE2, MATN2, MBTPS2, MCFD2, MCM5, MDH1, MDH2, MFGE8, MGST3, MLEC, MMAB, MMP24, MPDU1, MPI, MPST, MRPL12, MRPL23, MRPL24, MRPS11, MRPS12, MRPS16, MRPS27, MRPS34, MSRB1,
MTHFD1, MXD4, MYLK, NDUFA10, NDUFA11, NDUFA13, NDUFA2, NDUFAB1, NDUFAF3, NDUFB10, NDUFB2, NDUFB8, NDUFS6, NDUFS7, NDUFS8, NDUFV1, NEFL, NHERF1, NHP2, NIPAL3, NME1, NNT, NOC2L, NOTCH3, NQO1,
NRCAM, NSDHL, NT5DC2, NUP210, OAT, OAZ1, OLFML2A, OST4, OXA1L, P4HTM, PABPC4, PAPSS2, PARVA, PBXIP1, PCCB, PCOLCE2, PCSK6, PCYOX1, PDCD4, PDCL3, PDGFD, PDHA1, PDIA4, PDIA6, PEBP1,
PEPD, PET100, PFKL, PFN1, PGD, PGK1, PGP, PGRMC1, PHB1, PHGDH, PHKB, PHPT1, PHYH, PIGX, PIN1, PITPNM1, PKD2, PLBD2, PLD3, PLOD1, PLS3, PNPO, POLD2, POLE4, POLR2E,
POLR2G, POLR2J, POLR2L, PPME1, PPP3CA, PPT1, PRDX1, PRDX3, PRDX4, PRDX5, PREB, PRKCSH, PRPF19, PRPS1, PRR13, PRSS23, PSAP, PSAT1, PSKH1, PSMA7, PSMB3, PSMB5, PSMB6, PSMC5, PTDSS1,
PTGES2, PYCR1, QPCT, RANBP1, RAP1GAP, REEP5, RNASEH2A, RNH1, RPA1, RPL18, RPN2, RPS15, RPS26, RPS4X, RPS9, RPUSD3, RRM2, RSU1, RTN3, RUVBL1, S100A10, SAMD5, SAMM50, SCCPDH, SCD,
SCP2, SDC1, SEC23A, SEMA3E, SEMA4G, SERBP1, SERINC3, SERINC5, SERPINH1, SERPINI1, SFRP4, SGCB, SGCD, SH3BGRL, SHMT1, SIAE, SIGMAR1, SLC12A2, SLC16A3, SLC25A10, SLC25A11, SLC39A11, SLC40A1, SLC47A1, SLC48A1,
SLC7A11, SLCO2B1, SLIRP, SMARCD2, SMPDL3B, SND1, SNRPD2, SOD1, SORT1, SPP1, SPR, SRPRB, SSR4, STOM, STUB1, SULF2, SUMF1, SVEP1, SWI5, SYNGR2, TALDO1, TARS2, TBCB, TBCD, TCTN1,
TCTN3, TFDP1, TFPI2, TGFBR2, THOC3, THSD7A, TK1, TKT, TM4SF18, TM4SF4, TM7SF2, TM7SF3, TMED10, TMED2, TMED9, TMEM106B, TMEM141, TMEM14A, TMEM14B, TMEM14C, TMEM230, TMEM43, TMEM59, TMEM97, TNFSF15,
TNPO1, TOMM20, TP53I3, TPCN1, TPD52L1, TPGS2, TPI1, TPPP3, TRAP1, TRAPPC2L, TRAPPC6A, TRNP1, TSPAN3, TSPAN4, TSPAN6, TSPAN7, TST, TTC8, TTYH3, TUBA1A, TUBA1B, TUBB4A, TXN, TXNRD1, UBL5,
UCHL1, UCP2, UHRF1, UNC45A, UQCRH, UQCRQ, USP5, VCAN, VCP, VDAC3, VPS33A, WDR18, XTBD1, YBX1, YWHAQ, ZMPSTE24, ZP3
